Organism: Aspergillus nidulans FGSC A4
Source: Gene Ontology annotations
Aspect: molecular function
Evidence codes: IEA electronic annotation

Genes annotated directly (1):
- ANIA_00066 (putative mitochondrial oxaloacetate transporter (Oac)): enables, IEA

GO term: malonate(1-) transmembrane transporter activity
Enables the transfer of malonate(1-) from one side of a membrane to the other.
Identifier: GO:1901239
Parent terms: is a dicarboxylic acid transmembrane transporter activity
